TE4
Homo sapiens, Harmonizome dataset CCLE Cell Line Gene Expression Profiles

A immortal human esophagus-derived cell line cell that has the characteristics: Human cell line derived from esophageal cancer. Highly differentiated squamous cell carcinoma.TKG0255(Deposited from Tohoku Univ.). (Cell Line Ontology, CLO_0051377)

Set type: cell line
Association: gene-cell line associations by differential expression of gene across cell lines
Measurement: gene expression by microarray

High expression (400):
ZSWIM7, ZNHIT2, DPF2, NCOR1, TDRD5, ALKBH5, HUS1, MAFK, POLA2, NUP35, HOXD-AS2, SCYL1, FLII, SHMT1, ARFGAP2, UBE2D4, TOP3A, API5, ALKBH3, ATPAF2, MIEF2, DRG2, KHNYN, TEKT3, HARBI1,
MED9, NUBPL, SMCR8, ZNF408, COPS3, LTBP3, TTC19, RAI1, GID4, COX10, PWWP3B, YKT6, NUP160, LOC400099, NUDCD3, SPECC1, MRPL19, ZNF624, MIPOL1, PRORP, FAU, CREG2, MAP2K3, ZNF853, PACSIN3,
ZC3H15, C7orf25, LOC100506922, BAZ1A, RC3H2, KIF3B, NHLRC2, BRMS1L, ITPA, SRP14, BLTP2, G2E3, MRPL49, UBQLN1, DDX56, PLEKHA3, TMED4, SEC23B, RNF208, PITPNM1, PSPC1, PRMT2IP, MTX2, ZFY-AS1, PURB,
HSD17B12, PGAP3, ETNPPL, MPRIP, ZNF286A, PEMT, IL36RN, TGFBR1, DTD2, MIEN1, AMBRA1, CD276, PPP2R3C, SUPT6H, HECTD1, TRAF4, SCFD1, PRPSAP2, PAK6, SNX6, POLDIP2, NDUFS3, BCL2L2, EMC4, PTPMT1,
PSMC3, SLC35C1, MAGEA8, ERBB2, TSLIG2, STRN3, APRT, MCF2, RBM18, SRP54, NGRN, RPS4Y1, SDHAF2, NOP9, TMEM11, PDCL, SDF2, POLD2, GRB7, RND1, ANKEF1, SLC25A21, DNAAF2, THTPA, DHRS13,
GEM, EAPP, SLC46A1, ST8SIA4, ATG13, KBTBD4, CDK12, INPP5A, FASTKD4, PAEP, INO80, HMGB3, AGO2, KARS1, QNG1, DBNDD1, CSTPP1, PSMA6, VMA12, SPTBN2, CD58, UBB, TMC7, AFG3L2, SMOC1,
MED1, MAIP1, DNAAF5, MRPL30, TACC2, TOM1, PRKRA, FSTL4, SPAG5, ALOX15, ARPIN, MORF4L1, KRT80, KIF5B, RAB14, PSMD7, ERCC3, VPS37C, MLYCD, MBIP, ERAL1, TMEM87A, CHMP1B, RIMOC1, FAM227B,
CPS1, ABHD17C, MTHFSD, GTF3C3, ACP2, CSNK2A1, MRPL32, VCPKMT, SETD7, DHRSX, CNGA3, CAPN1, PLD6, LGSN, RAB34, DDRGK1, LRRC75A, ZMYM5, FBXL20, ZFY, B9D1, WDR31, LOC100506082, C2CD4A, LRRC57,
RALGAPA1, PTGES, PPP1R1C, EIF3J, DBNL, PTK2, LCLAT1, CDCA5, PPP4R1, SP8, NDUFAF5, MB, FTCDNL1, CLDN9, MON1B, EDC3, CREM, PIGL, SDR42E1, AGPS, PAFAH2, AIMP2, DNAJC17, TMEM184A, STK35,
NKX2-1-AS1, OGDH, RFX6, PHF12, MARK2, POLR3E, ICE2, CBLN3, EOMES, SPNS1, ARIH1, SP140L, NMB, RAD1, NUDT22, NGDN, ZC3H8, CEP76, DNAJC10, DUSP19, BNIP2, LARGE2, AFG2B, SREBF1, INTS14,
CASC15, TBC1D22A, FAM177A1, TRAPPC2L, FLCN, CIAO1, IQCE, SCGB2A2, TMEM65, SNHG15, TYW5, ARHGAP5-AS1, CFL2, SPAG1, UBR1, USP14, MAN1A2, ZDHHC5, SLC27A2, RRS1, S100A7A, PADI4, CKAP5, SLC6A14, NDUFA8,
FAM204A, SPOCK3, STARD3, ZFPL1, NRG4, TMPRSS11E, CELSR1, B3GNT6, BPIFA2, ANKRD22, NME8, TLCD1, PIGS, PLA2G7, MTCH2, EPC1, BCR, HAUS2, CENPV, EXT2, ZDHHC4, ZNF609, TRUB1, COA1, CCM2,
PDE8A, CD163L1, TXNL4B, CGA, PSMG3, RDH11, COBL, IMP4, CAPN13, SGPP2, ITGB6, AVL9, FKBP1A, ZFAND1, JPH3, FIBCD1, ITLN1, PPCDC, RERG, UNC50, SOWAHC, TMEM182, GRB10, B4GALNT1, BUB1B,
RFK, EDARADD, HOPX, IGSF3, SLITRK3, ARHGAP5, B3GNT3, MRPS9, TMEM79, ADAT1, HMGB3P1, HEATR3, MRPS28, RPAP1, IYD, OTUD1, BMF, EPN3, CATSPER1, GTF3C2, SEC61G, CYP39A1, CDK13, INSL4, ZBED1,
SBF1, BRIX1, LLGL1, ECEL1, TRAPPC9, ZBTB6, SPOUT1, ARL2, ARL8A, NSFL1C, NOP10, IGF1R, ZBTB26, CNTNAP2, PAX7, THOC5, TMEM127, POLDIP3, TM9SF4, TMPRSS13, LOC100287896, GGCT, FAM222B, POLR1F, LRP5,
STRA6, MPLKIP, TYW2, NDUFS6, IFT70B, BRINP2, DSTN, B4GALNT2, PAX9, ISM1, ZMIZ2, NDUFS8, ABCA12, SPATA17, PEX13, COXFA4, TTLL12, STEAP4, NAA35, MPHOSPH8, PAK6-AS1, VPS33B, UBAP1, PTPRJ, OTUB1

Low expression (476):
CAPNS1, CROCC, MANEA, PROSER3, DPP9, MINDY3, SLC25A42, MAP3K3, LOC100287015, RSU1, HEXA, MROH8, GATC, CCNJ, CWC15, SYCE2, SUN5, ALPL, MAB21L2, DNMT3L, NATD1, PIANP, TACC1, CXXC1P1, ECH1,
HNF1A, MSRA, GNRH1, MLANA, CYLC1, PROCA1, CBL, KRT74, MAOB, CSTF2T, TMEM91, SPACDR, VPS11, KCNJ14, DLGAP2, TXNRD2, ACACB, LOC100506274, LOC100130357, PPFIA4, PPP1R16A, MXD3, LOC100128176, NME4, ZNF747,
LOC100271832, POSTN, LHX9, TMEM31, MRNIP, ACHE, CD37, SIPA1, KIR2DS4, BPIFB2, HRCT1, DCP1B, NEURL1, KLF6, UBC, FCAR, UPRT, BFSP2, LOC253573, APOOL, LOC339807, LOC285692, TMEM8B, CCNG1, TBXA2R,
WDR37, SNORA25, NMRAL1, HEXD, LOC100505727, LINC00515, PLCXD1, GLRA2, SLC22A7, RRH, IRF7, TNFRSF14, RALYL, ING4, WDR47, CACNA1G, CYB5D1, CILP2, POFUT4, NPFF, ABCD4, LRRN1, ARHGEF9, MYOM2, KCNH4,
HUS1B, USF3, TM7SF3, SF3A3, GABRB3, SERPINB11, TNKS, P2RX7, GIGYF1, MAGED1, LINC02693, ZNF527, EBI3, ANKUB1, LRRC14, IQCF1, HAP1, RBM17, DYNLT2, PARP10, ZNF383, SYT4, STMN2, ANKRD33, PNMA8B,
DNTTIP2, CAMK4, PLXNA4, JRK, MNMIP1, FMNL3, FLJ32955, ABTB1, THOC2, MC2R, CLEC4M, FAM76B, RBMX, TMEM239, ADCY5, IRGC, KLF17, SLC5A3, CEP295, LOC643201, HCRTR2, GATA1, CILP, CD27, SPRR2G,
BAG2, MTMR8, ZBTB44, STK11, SCCPDH, PRCD, POU5F2, CACNA1E, GPBAR1, FIBIN, ASB12, ZNF324B, ZNF585A, TMEM190, SMG6, KCNIP2, ZAP70, NPY6RP, JAK3, CHIC1, ERVV-1, SYCE1, CHL1-AS2, ZNF785, PLA2G2D,
CBFA2T2, FMO1, HOXB-AS3, ASB16-AS1, ERVFRD-1, GZMM, IGLV3-10, IGIP, KCTD7, TMEM167B, NHLH2, CLIP3, KMT2A, KCNH6, MLH3, FXYD6, BIRC2, CDKL1, INGX, ANKAR, LRRTM2, SIRT2, IGKC, NOS1, SLCO2B1,
ADAMTSL1, ZNF236, SCN2A, CECR3, CCNL1, RAPGEFL1, KLC4, TTLL10, MBD3L1, CFAP91, GNAI3, KRT35, CTCFL, SLC25A36, JRKL, CCL5, ATP5MG, SSTR5, LINC00445, SARS1, CHODL, LOC171391, MYO1H, RNF2, ZNF175,
CNBD2, LILRA4, CCDC116, GLB1L3, DCLRE1C, LOC100505841, CHGA, ABCB6, LRRC37A5P, FMO2, C20orf181, DACT3, ADAMTS9-AS2, MSANTD2, EED, EPHA3, ZNF251, NPAT, APOC1P1, LOC100505564, CA10, FBXO25, PASD1, TMED5, NR1H4,
GRIN2B, POFUT2, C7, RBFOX1, PCSK7, PEBP4, ECHDC1, PTER, IGLV6-57, PDCD1, EEF1A1, VTN, ANGPT4, IGDCC3, LINC01550, TRIML1, IDI2, TSGA10IP, IKBIP, SIMC1, AMT, TMEM207, KLK4, ITPR2, CEP57,
POU4F2, SIGLEC10, CACNG7, LOC100652768, CFAP410, FBH1, RORB, DLEU2, AFAP1-AS1, CASQ2, GARIN6, PILRB, C8orf58, HOTTIP, CCDC18, SEC14L3, CARD8, RPL10, CLRN1, ZNF529, FNIP1, C1RL, RPL5, ACTL10, TAS2R7,
IMPG2, FGF5, RNPC3, CFAP46, TLR9, RHOXF1, THY1, GNGT2, SAP25, EDIL3, TPSG1, CYP2B7P, TMIE, C21orf58, ANKRD19P, LOC155060, PTBP2, ADCY2, LOC100506999, GNE, HLA-DOA, KCNK7, PHTF2, BANF2, SCOC,
FKBP11, CBR3, COL11A2, GDF2, FSCB, ADAM18, TMPRSS5, COQ5, ADH6, CACNG8, LOC100507351, CHP2, SRGAP3, TGM7, LOC286437, GIMAP7, MAGEB4, SPMIP3, BHLHE22, SERPINC1, SLC7A14, NMT2, ZAN, SETD6, ZNF22-AS1,
IGF2-AS, ENPP6, ALKBH7, ZXDA, FDFT1, SPOCK2, SLC45A2, CCN6, CACNA2D4, AMER2, BBS9, RNF122, ADAMTSL4, TMSB4Y, MYH11, CDC14A, DLK2, NDUFB6, RAX2, AMY2B, CCR4, BAG4, SCARNA2, MMD2, GFAP,
S100B, INAFM1, ATP2B3, ADGRG5, NPM2, GARIN1A, VWF, DPP6, RPAP2, HSPB2, ZNF675, MPV17L, RABGEF1, ZBTB21, HSPA5, WDR19, CRTC1, CUTA, GBP5, LAMTOR5, IGLV1-40, ASPA, ZNF295-AS1, ZFR2, DRAM2,
LOC100506470, APPBP2, IGHV1-69, PILRA, NAALADL1, BTG4, MAPKBP1, CD209, GLB1L2, LOC100134368, PPM1M, ATP5PB, CX3CL1, CADM3, AFDN, DPPA4, ZNF555, FABP3, LIMS2, ZNF626, TEX12, P2RY14, SHISAL2A, SEMG2, GRAP,
ZNF22, LOC100506016, FRS3, POLH, TMEM169, BMP10, NXNL2, BPIFA3, REG4, TMEM50B, GRHPR, SLC17A8, CYP1A2, SEC62, CLCA4, IGSF6, SERPINI2, ODAD1, TSHB, PLAC9, SH2B1, CREBRF, PROZ, LOC100507156, HLA-G,
GIPR, NSD3, UTF1, INPP5D, DLEC1, ANKRD34C, GABRA1, CDNF, ZNF644, AA06, LOC100506371, VN1R1, CAPRIN2, CHRNA4, DBH-AS1, GPR4, PRSS58, POGLUT3, SLC16A11, RSRP1, PIK3R5, TSKS, PDCL2, ESRRB, STXBP3,
JAM2
